FBXW7 Mutants and NOTCH1 in Cancer
Homo sapiens, miEAA, miRPathDB Reactome mature

microRNAs (2):
- hsa-miR-27a-3p
- hsa-miR-379-3p
